kinetochore assembly
Homo sapiens, Harmonizome dataset GO Biological Process Annotations 2015

The aggregation, arrangement and bonding together of a set of components to form the kinetochore, a multisubunit complex that is located at the centromeric region of DNA and provides an attachment point for the spindle microtubules. (Gene Ontology, GO_0051382)

Link: http://amigo.geneontology.org/amigo/term/GO:0051382
Set type: biological process

Genes (10):
- POGZ (pogo transposable element derived with ZNF domain)
- CENPC (centromere protein C)
- CENPW (centromere protein W)
- MIS12 (MIS12 kinetochore complex component)
- CENPA (centromere protein A)
- CENPF (centromere protein F)
- STRA13
- CENPE (centromere protein E)
- CENPT (centromere protein T)
- CENPH (centromere protein H)
